impaired conditioning behavior
Mus musculus, Mouse Genome Informatics, Mammalian Phenotype annotations of single-gene genotypes

impaired ability to change behavior in response to a reward or punishment each time an action is performed

Identifier: MP:0012317
Synonyms: decreased conditioning behavior; impaired conditioning behaviour
Parent terms: is a abnormal learning/memory/conditioning
Child terms with annotated genes: impaired contextual conditioning behavior (102); impaired cued conditioning behavior (78); impaired conditioned place preference behavior (25)

Genes whose perturbation gives this phenotype (1):
- Pde10a (phosphodiesterase 10A): Pde10a<tm1Dgen>/Pde10a<tm1Dgen> PMID:24698799

Further genes annotated to more specific terms (160):
Mapt, Gatad2b, Ccdc88a, Rasgrf1, Uhrf2, Crbn, Cdc14b, Sorbs2, Chrna2, Arid1b, Trpv1, Cnr1, Chrna4, Zfyve27, Fgf13, Phf8, Carf, Washc4, Galr2, Adarb2, Slc2a1, Cbarp, Chrm3, Matr3, Pogz,
Npr2, Drd1, Nrg3, Gpr75, Kif4, Galr1, Rnf19a, Kmt2d, Pgap4, Drd2, Rps23rg1, Tmem108, Itm2b, Slc6a8, Ctnnb1, Adra1b, Ctsa, Sp4, Crtc1, Pdyn, Idnk, Tcf4, Slc18a2, Cacna1b, Septin14,
Ap4e1, Itsn1, Fmr1, Drd3, Phf6, Gmppa, Nacc1, Eps8l2, Taok2, Zic2, Atrx, Insyn1, Cdkl5, Ncf1, Kcnt1, Tacr1, Fzd3, Eif4g1, Gnpat, Ube3a, Nsmf, Dipk1c, Zdhhc5, Shisa7, Grin2a,
Ksr1, Rgs4, Slc25a18, Gria1, Ehmt1, Sowaha, P2rx5, Ubl7, Rab39b, Arc, Wwc1, Tmem35a, Ptchd1, Kcnab2, Psd3, Scn1a, Gabbr2, Src, Pomk, Nrn1, Ankfn1, Camk4, Git1, Myt1l, Lgals3,
Ube2a, Nexmif, Lrrn4, Eif4h, G2e3, Babam1, Klf9, Kif21b, Ythdf1, Esr2, Nrep, Ptma, Pde4b, Prkab1, Slc6a1, Syngap1, Ubd, Slitrk2, Atp1a3, Pomc, Upf3b, Fuca1, C1ql3, Zc3h12b, Nlgn3,
Fxyd6, Grn, Cpne6, Bbs4, Shank3, Kif17, Arx, Mmp9, Auts2, Tamalin, Nlgn2, Kdm5c, Efna3, Slc6a3, Gpr88, hipr, Pgbd5, Comt, Tspan7, Omd, Mecp2, Hspa4, Ppp1r1b, Hmbox1, Dbn1,
Plat, Homer1, Kansl1, Ftsj1, Stx1a, Oprm1, Tubg1, Frrs1l, Zfp804a, Camk2b
